Gene list: PMC11042222__F4
Species: Homo sapiens
Database: Harmonizome dataset PFOCR Pathway Figure Associations 2024
Description: Loss of Ffar4 is associated with decreased AMPK signaling and increased cellular senescence in the infarcted myocardium (Pathway Figure Optical Character Recognition, )
Study: PMC11042222
Link: https://pfocr.wikipathways.org/figures/PMC11042222__F4.html
Set type: pathway
Association: protein-pathway associations extracted from figures in published literature
Measurement: association by literature curation

Genes (16):
- ATM (ATM serine/threonine kinase)
- ATR (ATR checkpoint kinase)
- CD82 (CD82 molecule)
- CDK2 (cyclin dependent kinase 2)
- CDK4 (cyclin dependent kinase 4)
- CIDEA (cell death inducing DFFA like effector a)
- FAS (Fas cell surface death receptor)
- GATA4 (GATA binding protein 4)
- HLA-G (major histocompatibility complex, class I, G)
- INS (insulin)
- MCU (mitochondrial calcium uniporter)
- MRE11 (MRE11 double strand break repair nuclease)
- POC1A (POC1 centriolar protein A)
- PTEN (phosphatase and tensin homolog)
- RAD50 (RAD50 double strand break repair protein)
- TRPV4 (transient receptor potential cation channel subfamily V member 4)
